negative regulation of mitotic cell cycle phase transition
Xenopus tropicalis, Gene Ontology annotations

Any process that stops, prevents or reduces the frequency, rate or extent of mitotic cell cycle phase transition.

Identifier: GO:1901991
Synonyms: down regulation of mitotic cell cycle phase transition; down-regulation of mitotic cell cycle phase transition; downregulation of mitotic cell cycle phase transition
Parent terms: is a negative regulation of mitotic cell cycle; is a negative regulation of cell cycle phase transition; is a regulation of mitotic cell cycle phase transition
Regulates: negatively regulates mitotic cell cycle phase transition
Child terms with annotated genes: negative regulation of G2/M transition of mitotic cell cycle (30); negative regulation of mitotic metaphase/anaphase transition (14); negative regulation of G1/S transition of mitotic cell cycle (9)
Aspect: biological process
Evidence codes: IEA electronic annotation; ISS sequence or structural similarity

Genes annotated directly (3):
- haspin (histone H3 associated protein kinase): acts upstream of or within, IEA
- mad2l1 (mitotic arrest deficient 2 like 1): acts upstream of or within, IEA
- zfp36l2 (ZFP36 ring finger protein-like 2): acts upstream of or within, ISS

Further genes annotated to more specific terms (52):
- tex14 (testis expressed 14, intercellular bridge forming factor)
- pkmyt1 (protein kinase, membrane associated tyrosine/threonine 1)
- spdl1 (spindle apparatus coiled-coil protein 1)
- wac (WW domain containing adaptor with coiled-coil)
- babam1 (BRISC and BRCA1 A complex member 1)
- plk3 (polo-like kinase 3)
- fbxo31 (F-box protein 31)
- klhl22 (kelch like family member 22)
- mre11 (MRE11 homolog, double strand break repair nuclease)
- cdc6 (cell division cycle 6)
- brcc3 (BRCA1/BRCA2-containing complex subunit 3)
- mad1l1 (mitotic arrest deficient 1 like 1)
- zfyve19 (zinc finger FYVE domain containing 19)
- aurkb (aurora kinase B)
- kntc1 (kinetochore associated 1)
- ticrr (TOPBP1-interacting checkpoint and replication regulator)
- fbxo5 (F-box protein 5)
- rbl1 (retinoblastoma-like 1)
- bub1b (BUB1B, mitotic checkpoint serine/threonine kinase)
- gpr132 (G protein-coupled receptor 132)
- cdk2ap2 (cyclin-dependent kinase 2 associated protein 2)
- topbp1 (DNA topoisomerase II binding protein 1)
- chfr (checkpoint with forkhead and ring finger domains, E3 ubiquitin protein ligase)
- zwilch (zwilch kinetochore protein)
- kank2 (KN motif and ankyrin repeat domains 2)
- abraxas1 (abraxas 1, BRCA1 A complex subunit)
- ttk (TTK protein kinase)
- plk1 (polo like kinase 1)
- aven (apoptosis, caspase activation inhibitor)
- brca1 (breast cancer 1)
- rbl2 (retinoblastoma-like 2)
- uimc1 (ubiquitin interaction motif containing 1)
- babam2 (BRISC and BRCA1 A complex member 2)
- cdk1 (cyclin-dependent kinase 1)
- myo16 (myosin XVI)
- nabp2 (nucleic acid binding protein 2)
- hus1 (HUS1 checkpoint clamp component)
- donson (downstream neighbor of SON)
- znf207 (zinc finger protein 207)
- rad17 (RAD17 checkpoint clamp loader component)
- miip (migration and invasion inhibitory protein)
- clspn (claspin)
- dtl (denticleless E3 ubiquitin protein ligase homolog)
- orc1 (origin recognition complex subunit 1)
- nbn (nibrin)
- znf830 (zinc finger protein 830)
- stk35l (serine/threonine kinase 35 like)
- bub1 (BUB1 mitotic checkpoint serine/threonine kinase)
- wee1 (WEE1 G2 checkpoint kinase)
- zw10 (zw10 kinetochore protein)
- rb1 (retinoblastoma 1)
- bub3 (BUB3 mitotic checkpoint protein)
